Organism: Homo sapiens
Source: Harmonizome dataset HMDB Metabolites of Enzymes
Set type: metabolite
Association: protein-metabolite associations by manual literature curation
Measurement: association by literature curation

Genes (34):
DGAT1 APOA4 MOGAT1 LIPC APOE LIPA MGLL PNLIP PNPLA4 PNLIPRP1 SLC27A1 LIPF P4HB MTTP LIPE CEL PNPLA3 MOGAT2 APOC3 CPT2 APOB CPT1B LPL CES1 CPT1A
DGAT2 LIPG CETP MOGAT3 APOA1 PLB1 PNLIPRP2 APOA5 CD36

Gene set: TG(20:5(5Z,8Z,11Z,14Z,17Z)/20:1(11Z)/20:5(5Z,8Z,11Z,14Z,17Z))
Link: http://www.hmdb.ca/metabolites/HMDB55729
